Gene list: PMC10273753-12920 2023 1570 MOESM1 ESM.docx-0-MAP3K13 MAP3K13
Species: Homo sapiens
Database: Enrichr library Rummagene kinases
Study: PMC10273753
Set type: gene sets mined from supplementary tables of open-access papers
Resource: https://rummagene.com/

Genes (70):
MSH6 MST1 MB21D2 MTRR NBN MTDH MECOM MEN1 MSH4 MTAP MUS81 NFKB1 NCOA2 MS4A1 NCOA4 MKNK1 MTHFR MC1R MYOD1 MSH5 MTOR MGA NF1 MUC16 NCOR2
MST1L NEIL2 MLH1 NFE2L2 MITF MDM4 NEGR1 MAX NABP2 MEF2B NF2 MUTYH MSH3 MSI1 MAPK1 MED12 MAP3K14 MDC1 MYCLP1 MYCL MERTK MRE11 MAPKAP1 MDM2 MLH3
POT1 MGMT MMS19 MUC6 MAP4K3 MYSM1 MSI2 MET BORCS8-MEF2B MDH2 MST1R MAPK3 MPL MYCN NCOR1 MSH2 MYD88 NCOA3 MCL1 MYB
